GO term: adenylyltransferase activity
Species: Macaca mulatta
Database: Gene Ontology annotations
Description: Catalysis of the transfer of an adenylyl group to an acceptor.
Identifier: GO:0070566
Parent terms: is a nucleotidyltransferase activity
Child terms with annotated genes: nicotinamide-nucleotide adenylyltransferase activity (3); 2'-5'-oligoadenylate synthetase activity (3); ATP:ADP adenylyltransferase activity (1); FMN adenylyltransferase activity (1); nicotinate-nucleotide adenylyltransferase activity (3); pantetheine-phosphate adenylyltransferase activity (1); sulfate adenylyltransferase activity (2); adenylylsulfate-ammonia adenylyltransferase activity (1); molybdopterin adenylyltransferase activity (1); molybdopterin-synthase adenylyltransferase activity (1); AMPylase activity (2); poly(A) RNA polymerase activity (12)
Aspect: molecular function
Evidence codes: IEA electronic annotation

Genes annotated directly (2):
- TENT4A (terminal nucleotidyltransferase 4A): enables, IEA
- MOCS3 (molybdenum cofactor synthesis 3): enables, IEA

Further genes annotated to more specific terms (26):
COASY, FHIT, FICD, FLAD1, GPHN, KARS1, MTPAP, NMNAT1, NMNAT2, NMNAT3, OAS1, OAS2, OAS3, PAPOLA, PAPOLG, PAPSS1, PAPSS2, SELENOO, TENT2, TENT4B, TENT5A, TENT5B, TENT5C, TENT5D, TUT1,
TUT4
